bile duct cancer
Rattus norvegicus, Alliance of Genome Resources disease annotations

A biliary tract cancer that is located in the bile duct.

Identifier: DOID:4606
Synonyms: bile duct cancers; bile duct tumor; Ca extrahepatic bile ducts; cancer of bile duct; cancer of the bile duct; malignant neoplasm of the extrahepatic bile duct
Parent terms: is a biliary tract cancer; is a Bile Duct Neoplasms
Child terms with annotated genes: bile duct carcinoma (133)
Evidence codes: IEA electronic annotation

Associated genes (4):
- Apob (apolipoprotein B): implicated via orthology, IEA based on APOB (Hsa)
- Apoe (apolipoprotein E): implicated via orthology, IEA based on APOE (Hsa)
- Mir31 (microRNA 31): marker via orthology, IEA based on MIR31 (Hsa)
- Tjp1 (tight junction protein 1): marker via orthology, IEA based on TJP1 (Hsa)

Further genes annotated to more specific terms (133):
- Abcc2 (ATP binding cassette subfamily C member 2)
- Adrb2 (adrenoceptor beta 2)
- Alb (albumin)
- Alox5 (arachidonate 5-lipoxygenase)
- Anxa2 (annexin A2)
- Anxa8 (annexin A8)
- Apc (APC regulator of WNT signaling pathway)
- Apoa1 (apolipoprotein A1)
- Arid1a (AT-rich interaction domain 1A)
- Asph (aspartate-beta-hydroxylase)
- Atg101 (autophagy related 101)
- Bap1 (BRCA1 associated deubiquitinase 1)
- Becn1 (beclin 1)
- Braf (B-Raf proto-oncogene, serine/threonine kinase)
- Cdkn2a (cyclin-dependent kinase inhibitor 2A)
- Cdkn2b (cyclin-dependent kinase inhibitor 2B)
- Cycs (cytochrome c, somatic)
- Cycs-ps9 (cytochrome c, somatic, pseudogene 9)
- Cycsl2 (cytochrome c, somatic like 2)
- Dact2 (dishevelled-binding antagonist of beta-catenin 2)
- Epo (erythropoietin)
- Epor (erythropoietin receptor)
- Ezh2 (enhancer of zeste 2 polycomb repressive complex 2 subunit)
- Fas (Fas cell surface death receptor)
- Faslg (Fas ligand)
- Fgf2 (fibroblast growth factor 2)
- Foxp3 (forkhead box P3)
- Fscn1 (fascin actin-bundling protein 1)
- Fut1 (fucosyltransferase 1)
- Fut2 (fucosyltransferase 2)
- Gata6 (GATA binding protein 6)
- Gnas (GNAS complex locus)
- Gstm1 (glutathione S-transferase mu 1)
- Gstm2 (glutathione S-transferase mu 2)
- Gstp1 (glutathione S-transferase pi 1)
- Hdac6 (histone deacetylase 6)
- Hgf (hepatocyte growth factor)
- Hsp90aa1 (heat shock protein 90 alpha family class A member 1)
- Hsp90ab1 (heat shock protein 90 alpha family class B member 1)
- Idh1 (isocitrate dehydrogenase (NADP(+)) 1)
- Idh2 (isocitrate dehydrogenase (NADP(+)) 2)
- Il1r2 (interleukin 1 receptor type 2)
- Il4r (interleukin 4 receptor)
- Il6 (interleukin 6)
- Ins1 (insulin 1)
- Ins2 (insulin 2)
- Kit (KIT proto-oncogene receptor tyrosine kinase)
- Kmt2c (lysine methyltransferase 2C)
- Kras (KRAS proto-oncogene, GTPase)
- Krt7 (keratin 7)
- Lcn2 (lipocalin 2)
- LOC100911252 (peptidyl-prolyl cis-trans isomerase A-like)
- LOC102554637 (anionic trypsin-2-like)
- Lrp1b (LDL receptor related protein 1B)
- Mdm2 (MDM2 proto-oncogene)
- Met (MET proto-oncogene, receptor tyrosine kinase)
- Mgmt (O-6-methylguanine-DNA methyltransferase)
- Mir152 (microRNA 152)
- Mir155 (microRNA 155)
- Mir192 (microRNA 192)
- Mir200b (microRNA 200b)
- Mir21 (microRNA 21)
- Mir221 (microRNA 221)
- Mir494 (microRNA 494)
- Mki67 (marker of proliferation Ki-67)
- Mmp2 (matrix metallopeptidase 2)
- Mmp9 (matrix metallopeptidase 9)
- Msln (mesothelin)
- Mthfr (methylenetetrahydrofolate reductase)
- Muc1 (mucin 1, cell surface associated)
- Muc16 (mucin 16, cell surface associated)
- Muc2 (mucin 2, oligomeric mucus/gel-forming)
- Muc3a (mucin 3A, cell surface associated)
- Muc3l1 (mucin 3 like 1)
- Muc4 (mucin 4, cell surface associated)
- Muc5ac (mucin 5AC, oligomeric mucus/gel-forming)
- Muc5b (mucin 5B, oligomeric mucus/gel-forming)
- Muc6 (mucin 6, oligomeric mucus/gel-forming)
- Nat1 (N-acetyltransferase 1)
- Nat2 (N-acetyltransferase 2)
- Nat3 (N-acetyltransferase 3)
- Ncam1 (neural cell adhesion molecule 1)
- Nos2 (nitric oxide synthase 2)
- Notch1 (notch receptor 1)
- Nr1h4 (nuclear receptor subfamily 1, group H, member 4)
- Ogg1 (8-oxoguanine DNA glycosylase)
- Osbp2 (oxysterol binding protein 2)
- Osbpl7 (oxysterol binding protein-like 7)
- Panx2 (pannexin 2)
- Pawr (pro-apoptotic WT1 regulator)
- Pbrm1 (polybromo 1)
- Pir (pirin)
- Ppia (peptidylprolyl isomerase A)
- Ppial4d (peptidylprolyl isomerase A (cyclophilin A)-like 4D)
- Ppp3ca (protein phosphatase 3 catalytic subunit alpha)
- Prex2 (phosphatidylinositol-3,4,5-trisphosphate-dependent Rac exchange factor 2)
- Prrg4 (proline rich and Gla domain 4)
- Prss2 (protease, serine, 2)
- Prss2l1 (protease, serine, 2 like 1)
- Prss3 (serine protease 3)
- Prss56 (serine protease 56)
- Pten (phosphatase and tensin homolog)
- Ptgs2 (prostaglandin-endoperoxide synthase 2)
- Rac1 (Rac family small GTPase 1)
- Rassf8 (Ras association domain family member 8)
- Reg1a (regenerating family member 1 alpha)
- Rnf39 (ring finger protein 39)
- Rnf43 (ring finger protein 43)
- Runx1 (RUNX family transcription factor 1)
- Runx3 (RUNX family transcription factor 3)
- Slc4a4 (solute carrier family 4 member 4)
- Slc60a1 (solute carrier family 60 member 1)
- Slc7a5 (solute carrier family 7 member 5)
- Smad4 (SMAD family member 4)
- Socs3 (suppressor of cytokine signaling 3)
- Sox17 (SRY-box transcription factor 17)
- Sox2 (SRY-box transcription factor 2)
- Tep1 (telomerase associated protein 1)
- Terc (telomerase RNA component)
- Tgfb1 (transforming growth factor, beta 1)
- Tgfbr2 (transforming growth factor, beta receptor 2)
- Thbs1 (thrombospondin 1)
- Tnc (tenascin C)
- Tnfaip3 (TNF alpha induced protein 3)
- Try10 (trypsin 10)
- Try5 (trypsin 5)
- Ttr (transthyretin)
- Ugt1a7c (UDP glucuronosyltransferase 1 family, polypeptide A7C)
- Ugt1a8 (UDP glucuronosyltransferase family 1 member A8)
- Ugt1a9 (UDP glucuronosyltransferase family 1 member A9)
- Wdhd1 (WD repeat and HMG-box DNA binding protein 1)
- Wnt9a (Wnt family member 9A)
- Xpo1 (exportin 1)
